# arachidonate-CoA ligase activity

Organism: Canis lupus familiaris
Source: Gene Ontology annotations
Aspect: molecular function
Evidence codes: IBA biological aspect of ancestor; IEA electronic annotation

Catalysis of the reaction: arachidonate + ATP + CoA = AMP + arachidonoyl-CoA + diphosphate + H+.

Genes annotated directly (3):
- ACSL4 (acyl-CoA synthetase long chain family member 4): enables, IBA; IEA
- ACSL5 (acyl-CoA synthetase long chain family member 5): enables, IEA; IBA
- ACSL6 (acyl-CoA synthetase long chain family member 6): enables, IEA; IBA

Genes annotated directly: enables, IEA (4):
- ACSL1 (acyl-CoA synthetase long chain family member 1)
- SLC27A1 (solute carrier family 27 member 1)
- ACSBG2 (acyl-CoA synthetase bubblegum family member 2)
- SLC27A4 (solute carrier family 27 member 4)

Identifier: GO:0047676
Parent terms: is a long-chain fatty acid-CoA ligase activity
